Amelogenesis imperfecta nephrocalcinosis
Homo sapiens, DisGeNET, all sources

UMLS: C2931783
Class: Disease or Syndrome

Score 0.3 or more (1):
- FAM20A (FAM20A golgi associated secretory pathway pseudokinase)

Score 0.1 to 0.3 (2):
PRKAR1A LINC01482

Score below 0.1, mostly text-mined (16):
KCNJ8 SCN5A CACNA1C CACNA2D1 CACNB2 DDIT3 DPP6 DSP EGFR KCND3 KCNE1 MYD88 NMT1 PRKCE SCN1B TLR4
